Pineal_gland (part 1 of 2)
Homo sapiens, Enrichr library Jensen TISSUES

Set type: genes or proteins expressed in a tissue or cell type
Resource: http://tissues.jensenlab.org/

Genes (5881):
61E3, A1CF, A2M, A6NFM0, AACS, AADAT, AAK1, AAMDC, AAMP, AANAT, AAR2, AARS1, AARS2, AASDHPPT, AATF, ABAT, ABCA3, ABCA5, ABCA7, ABCA8, ABCB9, ABCC1, ABCC10, ABCC5, ABCC8,
ABCD3, ABCD4, ABCE1, ABCF1, ABCG4, ABHD14B, ABHD17A, ABHD18, ABHD3, ABHD6, ABI1, ABI3BP, ABITRAM, ABL1, ABLIM1, ABR, ABRACL, ABTB1, AC115618, ACAA1, ACAA2, ACACA, ACACB, ACAD9, ACADM,
ACADS, ACADVL, ACAP2, ACAP3, ACAT1, ACAT2, ACBD3, ACHE, ACIN1, ACLY, ACO1, ACOT13, ACOT8, ACOX1, ACP1, ACSBG1, ACSL1, ACSL3, ACSL5, ACSL6, ACTA2, ACTN1, ACTR10, ACTR1A, ACTR1B,
ACTR2, ACTR3, ACTR6, ACVR1, ACVR1B, ACVR2A, ACY1, ACYP1, ACYP2, ADAM10, ADAM12, ADAM19, ADAM32, ADAM9, ADAMTS1, ADAMTS15, ADAMTS18, ADAMTS19, ADAMTS3, ADAMTSL3, ADAMTSL4, ADAR, ADCK2, ADCK5, ADCY1,
ADCY2, ADCY3, ADCY5, ADD1, ADD2, ADD3, ADGRB2, ADGRG1, ADGRL1, ADH4, ADH5, ADI1, ADIPOR1, ADIPOR2, ADIRF, ADK, ADNP, ADO, ADORA1, ADPGK, ADRA2C, ADRB1, ADRM1, ADSL, AEBP1,
AEBP2, AEN, AFF1, AFF4, AFG2A, AFTPH, AGAP1, AGAP3, AGFG1, AGL, AGO2, AGPAT1, AGPAT3, AGPAT5, AGR3, AGRN, AGT, AGXT2, AHCTF1, AHCY, AHCYL1, AHCYL2, AHI1, AHNAK, AHR,
AHSA1, AHSA2P, AIDA, AIG1, AIMP1, AIP, AIPL1, AK1, AK2, AK5, AK7, AKAP1, AKAP11, AKAP12, AKAP13, AKAP17A, AKAP8, AKAP8L, AKAP9, AKIP1, AKIRIN1, AKIRIN2, AKNA, AKR1A1, AKR1B1,
AKR1E2, AKR7A2, AKT1, AKT3, AKTIP, ALAD, ALAS1, ALCAM, ALDH18A1, ALDH2, ALDH3A2, ALDH4A1, ALDH5A1, ALDH6A1, ALDH7A1, ALDH9A1, ALDOC, ALG13, ALG5, ALK, ALKBH1, ALKBH5, ALS2CL, AMBN, AMD1,
AMMECR1, AMN, AMOTL2, AMPD2, AMPD3, AMPH, AMT, AMY1A, AMY2A, AMY2B, AMZ2, ANAPC1, ANAPC11, ANAPC13, ANAPC15, ANAPC2, ANAPC5, ANAPC7, ANGEL1, ANK2, ANK3, ANKAR, ANKHD1, ANKMY2, ANKRA2,
ANKRD10, ANKRD11, ANKRD13C, ANKRD13C-DT, ANKRD16, ANKRD17, ANKRD2, ANKRD20A1, ANKRD24, ANKRD27, ANKRD30B, ANKRD31, ANKRD35, ANKRD36BP1, ANKRD42, ANKRD46, ANKRD49, ANKS1A, ANO2, ANO8, ANP32A, ANP32B, ANP32E, ANXA1, ANXA11,
ANXA5, ANXA6, ANXA7, AP1B1, AP1S3, AP2A1, AP2A2, AP2B1, AP2M1, AP2S1, AP3B1, AP3B2, AP3D1, AP3M2, AP3S1, AP5M1, AP5S1, APBA2, APBB1, APC, APC2, APEH, APEX1, API5, APLNR,
APLP1, APLP2, APMAP, APOD, APOE, APOL1, APOL2, APOO, APOOL, APP, APPBP2, APRT, APTX, AQP1, AQP3, AQP6, AQR, ARAP1, ARB2A, ARCN1, ARF1, ARF3, ARF4, ARF5, ARFGAP1,
ARFGAP3, ARFGEF1, ARFGEF2, ARFGEF3, ARFIP1, ARFIP2, ARFRP1, ARGLU1, ARHGAP1, ARHGAP10, ARHGAP17, ARHGAP18, ARHGAP21, ARHGAP22, ARHGAP33, ARHGAP35, ARHGAP4, ARHGAP42, ARHGAP45, ARHGAP5, ARHGAP6, ARHGDIB, ARHGEF1, ARHGEF10L, ARHGEF11,
ARHGEF12, ARHGEF17, ARHGEF18, ARHGEF2, ARHGEF3, ARHGEF4, ARHGEF6, ARHGEF9, ARID1A, ARID4B, ARID5B, ARIH1, ARIH2, ARK2C, ARK2N, ARL1, ARL13A, ARL2BP, ARL3, ARL4C, ARL4D, ARL5A, ARL6IP1, ARL6IP4, ARL6IP5,
ARL8B, ARMC1, ARMC10, ARMC5, ARMCX1, ARMCX2, ARMCX3, ARMCX6, ARMH3, ARNT2, ARPC1A, ARPC2, ARPC3, ARPC4, ARPC5, ARPIN, ARPP19, ARRDC1, ARRDC1-AS1, ARSG, ARSK, ARTN, ARV1, ARVCF, AS3MT,
ASAH1, ASAP1, ASAP2, ASAP3, ASB13, ASB8, ASCL1, ASF1A, ASH2L, ASIC2, ASIC4, ASL, ASMT, ASMTL, ASNS, ASNSD1, ASPH, ASPHD1, ASS1, ASTN1, ASTN2, ASXL2, ATAD1, ATAD2B, ATAT1,
ATF1, ATF2, ATF3, ATF4, ATF7IP2, ATG12, ATG13, ATG2A, ATG3, ATG4C, ATG4D, ATG9A, ATIC, ATMIN, ATOH8, ATOSA, ATOSB, ATOX1, ATP11B, ATP13A1, ATP13A2, ATP13A3, ATP13A4, ATP1A1-AS1, ATP1A2,
ATP1A3, ATP1B2, ATP1B3, ATP2A2, ATP2B1, ATP2B2, ATP2B4, ATP5F1A, ATP5F1B, ATP5F1D, ATP5F1E, ATP5IF1, ATP5MC2, ATP5MC3, ATP5MF, ATP5MG, ATP5MJ, ATP5MK, ATP5PB, ATP5PD, ATP5PF, ATP5PO, ATP6AP1, ATP6AP2, ATP6V0A1,
ATP6V0B, ATP6V0C, ATP6V0D1, ATP6V0E1, ATP6V0E2, ATP6V1A, ATP6V1B2, ATP6V1C1, ATP6V1D, ATP6V1F, ATP6V1G1, ATP6V1G2, ATP6V1H, ATP8A1, ATP8A2, ATP8B4, ATP9A, ATPAF1, ATR, ATRAID, ATRN, ATRNL1, ATRX, ATXN1, ATXN10,
ATXN2L, ATXN7, AUH, AUP1, AVEN, AVPI1, AWAT1, AZGP1, AZI2, AZIN1, B1H0U8, B2M, B3GAT2, B3GAT3, B3GLCT, B3GNT1, B3GNT4, B4GALT4, B4GALT5, B4GALT6, BAALC, BABAM1, BABAM2, BACE1, BAG1,
BAG3, BAG5, BAG6, BAHD1, BAIAP2, BANF1, BAP1, BASP1, BAZ1B, BAZ2A, BAZ2B, BBC3, BBLN, BBS1, BBS2, BBS4, BBX, BCAP31, BCAR1, BCAS1, BCAS2, BCAT2, BCKDHA, BCKDHB, BCL11A,
BCL2, BCL2L1, BCL2L13, BCL2L2, BCL3, BCL6, BCL7B, BCL7C, BCLAF1, BCO1, BCOR, BCR, BCS1L, BDH2, BECN1, BEND5, BET1, BEX1, BEX3, BEX4, BEX5, BFAR, BHLHE40, BHLHE41, BHMT2,
BICRA, BICRAL, BIN1, BIRC2, BIRC6, BIVM, BLCAP, BLOC1S1, BLOC1S6, BLTP1, BLTP2, BLTP3B, BLVRB, BMAL1, BMERB1, BMI1, BMP6, BMS1, BNC2, BNIP2, BNIP3, BNIP3L, BOC, BOD1L1, BOK,
BORCS6, BPGM, BPHL, BPTF, BRD2, BRD3, BRD4, BRD7, BRD8, BRD9, BRI3, BRMS1, BRMS1L, BROX, BRWD3, BSDC1, BSG, BSPRY, BTAF1, BTBD1, BTBD10, BTBD16, BTBD2, BTBD3, BTBD6,
BTBD8, BTD, BTF3L4, BTG1, BTG2, BTG3, BTN2A2, BTN3A1, BTN3A2, BTN3A3, BTNL3, BUB3, BUD23, BUD31, BZW1, BZW2, C11ORF48, C11orf58, C11orf68, C12orf57, C12orf76, C14orf119, C14orf39, C15orf61, C16orf78,
C17orf75, C19orf12, C19orf53, C1D, C1GALT1, C1GALT1C1, C1orf115, C1orf122, C1orf174, C1orf198, C1orf35, C1orf52, C1orf56, C1orf87, C1QA, C1QB, C1QBP, C1QTNF6, C1S, C2CD2, C2CD2L, C2CD5, C2orf42, C2orf69, C3,
C3orf18, C5orf15, C5orf22, C5orf24, C6orf62, C7, C8orf33, C9orf78, C9orf85, CA10, CA11, CA14, CA2, CAB39, CABIN1, CABP1, CACNA1A, CACNA1G, CACNA1S, CACNA2D2, CACNB2, CACYBP, CADM1, CAGE1, CALCA,
CALCB, CALCOCO1, CALCOCO2, CALM1, CALM2, CALM3, CALR, CALU, CAMK2G, CAMK2N1, CAMK2N2, CAMKMT, CAMLG, CAMSAP1, CAMSAP2, CAMTA1, CAMTA2, CAND1, CAND2, CANT1, CANX, CAP1, CAPN1, CAPN12, CAPN2,
CAPN7, CAPNS1, CAPRIN1, CAPRIN2, CAPS2, CAPZA1, CAPZA2, CAPZB, CARHSP1, CARM1, CARMIL2, CARMIL3, CARS1, CARS2, CASC3, CASD1, CASK, CASP8, CASP9, CAST, CASTOR3P, CASZ1, CAT, CATSPER2, CATSPERZ,
CBFB, CBR1, CBR4, CBX1, CBX2, CBX3, CBX5, CBX6, CBX7, CC2D1A, CCAR1, CCDC110, CCDC117, CCDC120, CCDC148, CCDC154, CCDC157, CCDC18, CCDC181, CCDC186, CCDC25, CCDC28A, CCDC28B, CCDC47, CCDC50,
CCDC62, CCDC71, CCDC73, CCDC8, CCDC80, CCDC83, CCDC85A, CCDC85B, CCDC86, CCDC9, CCDC90B, CCDC91, CCDC92, CCDC93, CCER1, CCN1, CCNC, CCND2, CCND3, CCNDBP1, CCNG1, CCNG2, CCNH, CCNI, CCNL1,
CCNP, CCNQ, CCNT2, CCNY, CCPG1, CCS, CCT2, CCT3, CCT4, CCT5, CCT6A, CCT7, CCT8, CCZ1B, CD109, CD14, CD151, CD164, CD200, CD2BP2, CD302, CD320, CD44, CD46, CD47,
CD55, CD59, CD6, CD63, CD68, CD72, CD74, CD81, CD83, CD9, CD99, CD99L2, CDAN1, CDC123, CDC14B, CDC16, CDC25B, CDC34, CDC37, CDC40, CDC42, CDC42BPA, CDC42SE2, CDC50A, CDC5L,
CDCA3, CDH10, CDH18, CDH19, CDH2, CDHR1, CDHR3, CDIPT, CDK10, CDK11A, CDK12, CDK17, CDK18, CDK2AP1, CDK2AP2, CDK4, CDK5, CDK5R2, CDK5RAP1, CDK5RAP3, CDK7, CDK8, CDKN1A, CDKN1B, CDO1,
CDR2L, CDRT15, CDRT4, CDS2, CDV3, CEACAM19, CEBPB, CEBPD, CEBPE, CEBPZ, CELF1, CELF2, CELF3, CELF4, CENPB, CENPBD1P, CENPH, CENPK, CENPL, CENPS-CORT, CEP104, CEP128, CEP15, CEP170, CEP19,
CEP20, CEP290, CEP350, CEP85L, CERK, CERKL, CERS6, CERT1, CES2, CETN2, CETN3, CFAP20, CFAP298, CFAP300, CFAP36, CFAP410, CFAP43, CFAP45, CFAP53, CFAP58, CFAP97D1, CFB, CFDP1, CFH, CGA,
CGAS, CGGBP1, CGRRF1, CHAC2, CHCHD3, CHCHD7, CHCT1, CHD1, CHD1L, CHD3, CHD4, CHD6, CHD7, CHD8, CHD9, CHERP, CHGB, CHI3L1, CHID1, CHL1, CHLSN, CHMP1A, CHMP2B, CHMP3, CHMP4A,
CHMP4B, CHMP5, CHMP7, CHN1, CHN2, CHORDC1, CHP1, CHPF, CHPT1, CHRDL1, CHRNA3, CHRNB2, CHST1, CHST15, CHST5, CHST9, CHTOP, CHUK, CHURC1-FNTB, CIAO2A, CIAO2B, CIAPIN1, CIC, CIDEB, CILK1,
CIMIP2A, CIMIP2C, CIRBP, CISD1, CIT, CITED1, CITED2, CIZ1, CKAP4, CKAP5, CKB, CKS2, CLASP1, CLASP2, CLASRP, CLCC1, CLCN3, CLCN4, CLCN7, CLDN15, CLDN5, CLDND1, CLEC18C, CLEC3B, CLEC4F,
CLIC1, CLIC4, CLIC6, CLINT1, CLIP1, CLIP3, CLK1, CLK2, CLK3, CLK4, CLN5, CLN6, CLNK, CLNS1A, CLPP, CLPTM1, CLPX, CLSTN1, CLSTN2, CLSTN3, CLTA, CLTC, CLTCL1, CLTRN, CLU,
CLUH, CMAS, CMC2, CMC4, CMPK1, CMPK2, CMSS1, CMTM6, CMTR1, CMYA5, CNBP, CNDP2, CNGA3, CNGB1, CNGB3, CNIH1, CNIH4, CNN3, CNNM4, CNOT1, CNOT2, CNOT6, CNOT7, CNOT8, CNOT9,
CNP, CNPPD1, CNPY2, CNPY3, CNPY4, CNRIP1, CNST, CNTN1, CNTN4, CNTNAP1, CNTNAP2, CNTRL, COA4, COASY, COG1, COG5, COG6, COG8, COL11A2, COL13A1, COL15A1, COL16A1, COL18A1, COL1A2, COL24A1,
COL27A1, COL28A1, COL3A1, COL4A2, COL4A3, COL5A1, COL5A3, COL6A1, COL6A2, COL7A1, COLGALT1, COLGALT2, COMMD10, COMMD2, COMMD3, COMMD4, COMMD7, COMMD8, COMMD9, COMP, COMT, COPA, COPB1, COPB2, COPE,
COPG1, COPRS, COPS2, COPS3, COPS4, COPS5, COPS6, COPS7A, COPS8, COPS9, COPZ1, COQ10A, COQ10B, COQ2, COQ5, COQ8B, COQ9, CORO1C, CORO2B, CORO7-PAM16, COTL1, COX11, COX14, COX15, COX17,
COX20, COX4I1, COX5A, COX5B, COX6A1, COX6B1, COX6C, COX7A1, COX7A2, COX7A2L, COX7B, COX7C, COX8A, COXFA4, CPAP, CPD, CPE, CPLX4, CPN2, CPNE1, CPNE3, CPQ, CPSF2, CPSF6, CPSF7,
CPT1A, CPT1B, CPTP, CRABP2, CRACDL, CRAT, CRBN, CRCP, CREB3, CREB3L1, CREB3L2, CREB3L3, CREBBP, CREBL2, CREG1, CRELD1, CRELD2, CREM, CRIM1, CRIP1, CRIPT, CRISPLD2, CRK, CRMP1, CROT,
CRTAC1, CRTC3, CRX, CRY1, CRY2, CRYAB, CRYBB2, CRYGD, CRYL1, CRYZ, CS, CSDC2, CSDE1, CSE1L, CSF1, CSF1R, CSGALNACT2, CSK, CSMD3, CSNK1A1, CSNK1D, CSNK1E, CSNK1G2, CSNK1G3, CSNK2A1,
CSNK2A2, CSNK2B, CSPG5, CSPP1, CSRNP1, CSRNP3, CSRP1, CSRP2, CST3, CSTB, CSTF2, CSTF3, CSTPP1, CTBP1, CTBP2, CTCF, CTDNEP1, CTDSP1, CTDSP2, CTH, CTIF, CTNNA1, CTNNA2, CTNNAL1, CTNNB1,
CTNNBIP1, CTNNBL1, CTNND1, CTNND2, CTR9, CTSA, CTSB, CTSD, CTSF, CTSH, CTSK, CTSL, CTTN, CUBN, CUEDC1, CUEDC2, CUL1, CUL3, CUL4A, CUL4B, CUL5, CUTA, CUX1, CUX2, CWC22,
CX3CL1, CX3CR1, CXADR, CXCL12, CXCR4, CXXC1, CXXC5, CYB561, CYB561D1, CYB5A, CYB5B, CYB5R1, CYB5R3, CYB5R5, CYBC1, CYC1, CYCS, CYFIP1, CYFIP2, CYGB, CYLD, CYP1B1, CYP27A1, CYP2A13, CYP2A7,
CYP4F12, CYP51A1, CYRIB, CYSLTR2, CYSTM1, CYTH1, CYTH2, CZIB, DAAM2, DAB1, DAB2IP, DACH1, DAD1, DAG1, DALRD3, DAP3, DAPK3, DARS1, DAW1, DAZAP1, DAZAP2, DBNDD2, DBP, DCAF10, DCAF4L1,
DCAF6, DCAF7, DCAF8, DCBLD1, DCDC2, DCK, DCLK1, DCLK3, DCN, DCP2, DCPH1, DCTN1, DCTN2, DCTN3, DCTN5, DCTN6, DCTPP1, DCUN1D1, DCUN1D4, DCXR, DDAH1, DDAH2, DDB1, DDB2, DDC,
DDHD1, DDHD2, DDIT3, DDIT4, DDIT4L, DDOST, DDR1, DDRGK1, DDX1, DDX17, DDX18, DDX19A, DDX19B, DDX21, DDX24, DDX27, DDX39B, DDX3X, DDX3Y, DDX41, DDX42, DDX46, DDX47, DDX49, DDX5,
DDX50, DDX53, DDX54, DDX55, DDX56, DECR1, DECR2, DEGS1, DEK, DELE1, DENND10, DENND1B, DENND2B, DENND4B, DENND4C, DENND5A, DENR, DEPP1, DERA, DERL1, DERL2, DESI2, DEUP1, DEXI, DFFA,
DGAT2L6, DGCR2, DGCR6, DGKD, DGKE, DGKZ, DGLUCY, DGUOK, DHFR, DHRS1, DHRS11, DHRS3, DHRS4, DHRS7, DHRSX, DHX15, DHX16, DHX29, DHX30, DHX32, DHX36, DHX40, DHX9, DIAPH1, DICER1,
DIP2C, DIRAS2, DIRC1, DISC1, DKC1, DKK3, DLAT, DLD, DLG1, DLG4, DLG5, DMD, DMGDH, DMKN, DMRT2, DMRTB1, DMTN, DMWD, DMXL1, DMXL2, DNAAF5, DNAH17, DNAH6, DNAI3, DNAJA1,
DNAJA2, DNAJA3, DNAJB1, DNAJB12, DNAJB14, DNAJB2, DNAJB4, DNAJB6, DNAJB9, DNAJC10, DNAJC12, DNAJC2, DNAJC24, DNAJC25, DNAJC4, DNAJC6, DNAJC8, DNASE1, DNER, DNM1, DNM1L, DNMBP, DNMT1, DNTTIP1, DNTTIP2,
DOCK1, DOCK11, DOCK3, DOCK4, DOCK7, DOCK9, DOHH, DOK1, DPF2, DPH1, DPM1, DPM2, DPM3, DPP6, DPP7, DPP8, DPP9, DPY19L4, DPY30, DPYD, DPYS, DPYSL2, DPYSL3, DR1, DRAM2,
DRAP1, DRC1, DRC2, DRC4, DRG1, DRG2, DROSHA, DSCR4, DSCR8, DSEL, DSP, DSPP, DST, DSTN, DSTYK, DTD2, DTNBP1, DTX4, DUOX2, DUS2, DUSP1, DUSP14, DUSP22, DUSP26, DUSP3,
DUSP4, DUSP5, DUSP6, DUSP8, DUT, DVL1, DVL3, DXO, DYDC1, DYDC2, DYNC1H1, DYNC1I1, DYNC1I2, DYNC1LI1, DYNC1LI2, DYNC2I2, DYNC2LI1, DYNLL1, DYNLRB1, DYNLT1, DYNLT2, DYNLT3, DYRK1A, DZIP3, E2F3,
E7EQL1, EAF1, EAPP, EBAG9, EBP, ECD, ECE1, ECEL1, ECH1, ECHS1, ECM2, ECPAS, ECRG4, ECSIT, EDEM3, EDF1, EDIL3, EDRF1, EED, EEF1A2, EEF1B2, EEF1D, EEF1E1, EEF2, EEIG1,
EFCAB13, EFCAB14, EFEMP1, EFHC1, EFHD2, EFR3A, EFS, EFTUD2, EGFL8, EGFLAM, EGR1, EGR3, EGR4, EHBP1, EHD3, EHD4, EHMT2, EI24, EIF1, EIF1AX, EIF1AY, EIF1B, EIF2AK1, EIF2AK2, EIF2AK4,
EIF2B2, EIF2B5, EIF2S1, EIF2S2, EIF3A, EIF3B, EIF3CL, EIF3D, EIF3E, EIF3F, EIF3G, EIF3H, EIF3I, EIF3K, EIF3L, EIF3M, EIF4A1, EIF4A2, EIF4A3, EIF4B, EIF4E, EIF4E2, EIF4ENIF1, EIF4G1, EIF4G2,
EIF4G3, EIF4H, EIF5, EIF5A, EIF5B, EIF6, ELAC2, ELAVL1, ELAVL3, ELF2, ELMO2, ELMOD1, ELMOD2, ELMOD3, ELOA, ELOB, ELOC, ELOF1, ELOVL2, ELOVL4, ELOVL5, ELP1, ELP3, EMC2, EMC3,
EMC7, EML2, EML4, EML6, ENAH, ENC1, ENGASE, ENO1, ENO2, ENO3, ENOPH1, ENOSF1, ENOX1, ENOX2, ENPP2, ENPP4, ENSA, ENTPD4, ENTPD6, ENTR1, ENTREP3, ENY2, EOGT, EOLA1, EOMES,
EP300, EP400, EPAS1, EPB41L1, EPB41L2, EPB41L3, EPB41L5, EPHB3, EPHB4, EPHX1, EPHX2, EPM2AIP1, EPRS1, EPS15, ERAP1, ERBB4, ERBIN, ERCC1, ERCC3, ERCC5, ERF, ERG28, ERGIC1, ERGIC2, ERGIC3,
ERH, ERI1, ERLEC1, ERLIN2, ERMARD, ERO1A, ERP29, ERP44, ERV3-1, ESCO2, ESD, ESF1, ESPN, ESR2, ESRRA, ESRRG, ESYT2, ETF1, ETFA, ETFB, ETFRF1, ETNPPL, ETS2, ETV3, ETV7,
EVA1A, EVL, EVPL, EWSR1, EXD2, EXOC1, EXOC3, EXOC3L2, EXOC4, EXOC7, EXOSC3, EXOSC7, EXTL2, EYA1, EZH1, F3, F8, F8A1, F8A2, FAAH, FAAP20, FABP5, FABP7, FADS1, FADS2,
FAF2, FAH, FAHD2B, FAIM, FAM107A, FAM111A, FAM111B, FAM114A2, FAM120A, FAM131A, FAM133A, FAM138C, FAM13A, FAM13B, FAM149A, FAM153B, FAM156A, FAM162B, FAM168A, FAM169A, FAM171A1, FAM174A, FAM174C, FAM184A, FAM193A,
FAM193B, FAM20B, FAM219A, FAM219B, FAM220A, FAM222A, FAM222B, FAM229B, FAM234B, FAM32A, FAM3A, FAM3C, FAM3D, FAM50A, FAM53B, FAM53C, FAM81B, FAM89A, FAM89B, FAM8A1, FAM91A1, FANCL, FANK1, FARSA, FARSB,
FASN, FASTK, FASTKD1, FAT1, FAT4, FAU, FBH1, FBL, FBRS, FBXL12, FBXL14, FBXL2, FBXL3, FBXL5, FBXL7, FBXO16, FBXO21, FBXO28, FBXO3, FBXO34, FBXO41, FBXO45, FBXO7, FBXO8, FBXO9,
FBXW11, FBXW2, FBXW4, FBXW7, FBXW8, FBXW9, FCGBP, FCGRT, FDFT1, FDPS, FDX1, FEM1B, FEM1C, FERD3L, FERMT2, FEZ1, FEZ2, FGD1, FGF13, FGF21, FGFR1, FGFR1OP2, FGFR3, FHIT, FHL1,
FHOD3, FIBP, FIG4, FIP1L1, FKBP15, FKBP1A, FKBP1C, FKBP2, FKBP3, FKBP4, FKBP8, FLII, FLNA, FLNB, FLOT1, FLOT2, FLYWCH2, FMN1, FMN2, FMNL2, FMOD, FMR1, FN1, FNBP1, FNBP1L,
FNBP4, FNDC3A, FNIP1, FNTA, FOLR1, FOLR2, FOLR3, FOS, FOSB, FOXA3, FOXH1, FOXJ1, FOXJ2, FOXJ3, FOXN3, FOXO1, FOXO3, FOXO4, FOXP1, FPGS, FRA10AC1, FRG1, FRMD5, FRMPD1, FRY,
FRYL, FRZB, FSCB, FSCN1, FSD1L, FSTL1, FSTL5, FTH1, FTO, FTSJ1, FUBP1, FUBP3, FUNDC1, FURIN, FUS, FUT3, FUT7, FUT8, FUZ, FXR1, FXR2, FXYD6, FYB1, FYCO1, FYN,
FYRD1, FZD3, FZD7, G0S2, G3BP1, G3BP2, G6PC3, G6PD, GAB2, GAB3, GAB4, GABARAP, GABARAPL2, GABARAPL3, GABBR1, GABBR2, GABPB2, GABRA1, GABRG2, GABRR2, GADD45A, GADD45B, GADD45G, GADD45GIP1, GAK,
GALC, GALNT11, GALNT12, GALNT2, GALNTL5, GALNTL6, GALT, GAMT, GANAB, GANC, GAP43, GAPVD1, GAR1, GAREM2, GARS1, GAS1, GAS2, GAS2L1, GAS7, GATA2, GATAD2B, GATD3, GATM, GBA2, GBE1,
GBP4, GCA, GCC2, GCH1, GCLM, GCN1, GCOM1, GCSH, GDE1, GDF10, GDF11, GDI1, GDI2, GDPD1, GDPD2, GDPD5, GEM, GEMIN5, GET1, GET3, GFAP, GFER, GFOD1, GGA1, GGA2,
GGACT, GGCT, GGNBP2, GGPS1, GH2, GHITM, GID8, GIGYF2, GIMAP7, GINM1, GINS2, GIPC1, GIT1, GJA1, GKAP1, GLB1, GLCE, GLDC, GLDN, GLG1, GLI3, GLMP, GLO1, GLOD4, GLP1R,
GLRX, GLRX2, GLRX5, GLS, GLS2, GLT1D1, GLT8D1, GLUD2, GLUL, GMFB, GNA11, GNA12, GNA14, GNAI2, GNAI3, GNAQ, GNAS, GNB1, GNB5, GNE, GNG11, GNG4, GNG5, GNG5B, GNGT1,
GNGT2, GNL1, GNL2, GNL3, GNPAT, GNPDA1, GNPTAB, GNPTG, GNS, GOLGA3, GOLGA4, GOLGA5, GOLGA7, GOLGB1, GOLM1, GOLM2, GOLPH3, GON7, GORASP2, GOSR1, GOT1, GOT2, GP1BB, GPAT4, GPATCH8,
GPBP1, GPBP1L1, GPC5, GPD1L, GPI, GPM6A, GPM6B, GPN1, GPN3, GPNMB, GPR107, GPR137B, GPR153, GPR27, GPRASP1, GPRASP3, GPRC5B, GPS1, GPSM1, GPX1, GPX3, GPX4, GRAMD2A, GRAMD2B, GRB10,
GRB2, GRB7, GRHPR, GRIA1, GRIA2, GRIK2, GRIK5, GRINA, GRIPAP1, GRK6, GRM4, GRM6, GRN, GRP, GRPEL2, GRSF1, GRTP1, GSAP, GSE1, GSG1, GSK3A, GSK3B, GSN, GSPT1, GSS,
GSTA4, GSTK1, GSTM3, GSTM4, GSTO1, GSTP1, GSTZ1, GTF2A1L, GTF2A2, GTF2E1, GTF2E2, GTF2F1, GTF2F2, GTF2H2, GTF2H2C, GTF2H5, GTF2I, GTF2IRD1, GTF3C1, GTF3C2, GTPBP1, GTPBP4, GTPBP8, GUCA1A, GUCA2A,
GUCY1A1, GUK1, GUSB, GYG1, GYPC, GYS1, H1-0, H1-10, H1-2, H1-8, H2AC21, H2AC25, H2AC6, H2AX, H2AZ1, H2AZ2, H2BC21, H2BC26, H2BW2, H3-3A, H3-3B, H3-5, H3BLX2, H4C3, HACD2,
HACE1, HACL2, HADH, HADHA, HADHB, HAGH, HAGHL, HAMP, HAT1, HAX1, HCFC1, HCFC1R1, HCLS1, HDAC1, HDAC2, HDAC3, HDAC6, HDAC7, HDAC8, HDDC2, HDGFL1, HDGFL3, HDHD2, HDHD5, HDLBP,
HEATR5A, HEATR5B, HEBP1, HEBP2, HECA, HECTD1, HECTD3, HECTD4, HEG1, HELQ, HEMGN, HERC1, HERC2, HERC3, HERC4, HERC5, HERC6, HERPUD1, HES1, HEXA, HEXB, HEXIM1, HEY1, HGS, HGSNAT,
HIBADH, HIF1A, HIGD1A, HINT1, HIP1R, HIPK1, HIPK2, HIVEP2, HK1, HLA-DMB, HLA-DPB1, HLA-DRA, HLA-E, HLCS, HLF, HLTF, HMBOX1, HMCES, HMG20A, HMGA1, HMGB2, HMGCL, HMGCR, HMGCS1, HMGN1,
HMGN3, HMGN4, HMOX2, HMX1, HMX3, HNRNPA0, HNRNPA2B1, HNRNPA3, HNRNPAB, HNRNPC, HNRNPD, HNRNPDL, HNRNPF, HNRNPH1, HNRNPH2, HNRNPH3, HNRNPK, HNRNPL, HNRNPM, HNRNPR, HNRNPU, HNRNPUL1, HNRNPUL2, HOMER1, HOMEZ,
HOOK1, HOPX, HORMAD1, HOXB3, HOXC11, HOXC13, HOXC4, HOXC8, HP1BP3, HPCAL1, HPCAL4, HPF1, HPN, HPRT1, HPS5, HPS6, HR, HRAS, HRNR, HS6ST2, HSBP1, HSD17B12, HSD17B4, HSDL2, HSF2,
HSF4, HSP90AA1, HSP90AB1, HSP90B1, HSPA12A, HSPA12B, HSPA13, HSPA14, HSPA1A, HSPA1B, HSPA2, HSPA4, HSPA4L, HSPA5, HSPA6, HSPA8, HSPA9, HSPB1, HSPB6, HSPB8, HSPBAP1, HSPBP1, HSPD1, HSPE1, HSPH1,
HTATSF1, HTR1E, HTR2C, HTR6, HTRA1, HTT, HUWE1, HYOU1, IARS1, IARS2, IBSP, IBTK, ICAM1, ICE1, ID1, ID2, ID4, IDE, IDH1, IDH3A, IDH3B, IDS, IER2, IER3, IER3IP1,
IER5, IFFO1, IFI16, IFI27, IFI27L1, IFI30, IFI35, IFI44, IFI6, IFIT1, IFITM1, IFNAR2, IFNGR1, IFNGR2, IFNK, IFRD1, IFT38, IFT43, IFT46, IFT57, IFT80, IFT81, IFT88, IGBP1, IGF1R,
IGFBP2, IGFBP4, IGFBP5, IGFBP6, IGFBP7, IGFLR1, IGSF21, IGSF5, IGSF8, IGSF9, IK, IKBKB, IL15, IL17RE, IL18BP, IL22RA2, IL3RA, IL6ST, ILF3, ILK, ILKAP, ILRUN, IMMP2L, IMMT, IMP3,
IMP4, IMPA1, IMPDH1, IMPG2, INA, INO80, INO80B, INPP1, INPP5A, INPP5E, INPP5F, INSIG1, INSIG2, INSM1, INSM2, INSR, INTS10, INTS13, INTS3, INTS6, IP6K1, IP6K2, IPO13, IPO5, IPO7,
IPO9, IQCB1, IQCC, IQCJ, IQCK, IQGAP3, IQSEC1, IQSEC2, IRAK1, IRAK1BP1, IRF2, IRF2BP1, IRF2BPL, IRF3, IRGQ, IRS1, IRS2, IRX3, ISCA1, ISCA2, ISCU, ISG15, ISG20L2, ISL2, ISOC1,
ISY1, ITFG1, ITGA5, ITGA9, ITGAE, ITGAL, ITGAV, ITGB1, ITGB1BP1, ITGB1BP2, ITGB4, ITGB7, ITIH2, ITIH5, ITM2A, ITM2B, ITM2C, ITPA, ITPK1, ITPKB, ITPR1, ITPRID2, ITPRIP, ITSN1, IVNS1ABP,
IWS1, JADE1, JADE2, JAG1, JAG2, JAK1, JAM2, JCAD, JMJD1C, JOSD1, JPT1, JSRP1, JTB, JUNB, JUND, JUP, KANSL1L, KARS1, KAT2A, KAT2B, KAT6A, KAT8, KATNIP, KAZN, KBTBD11,
KBTBD2, KCMF1, KCNA6, KCNAB2, KCNB1, KCNF1, KCNG4, KCNH2, KCNH3, KCNH6, KCNIP2, KCNJ6, KCNK1, KCNK3, KCNMA1, KCNN4, KCNS1, KCNT2, KCTD1, KCTD12, KCTD13, KCTD17, KCTD2, KCTD6, KCTD7,
KDELR2, KDM1B, KDM2A, KDM3A, KDM3B, KDM4A, KDM4B, KDM5A, KDM5B, KDM5C, KDM5D, KDM7A, KDSR, KEAP1, KGD4, KHDC4, KHDRBS1, KHDRBS2, KHDRBS3, KHSRP, KIAA0232, KIAA0319L, KIAA0513, KIAA0930, KIAA1143,
KIAA1191, KIAA1586, KIAA1958, KIDINS220, KIF13A, KIF1A, KIF1B, KIF1C, KIF21A, KIF21B, KIF23, KIF27, KIF3A, KIF3B, KIF5B, KIF5C, KIFAP3, KIFBP, KIFC3, KIRREL2, KLC1, KLF14, KLF16, KLF2, KLHDC10,
KLHDC2, KLHDC3, KLHDC8A, KLHDC8B, KLHL2, KLHL23, KLHL27, KLHL3, KLHL38, KLHL9, KLK1, KLK9, KM-PA-2, KMT2A, KMT2E, KMT5B, KMT5C, KPNA1, KPNA2, KPNA3, KPNA6, KPNB1, KRAS, KRIT1, KRR1,
KRT10, KRTAP3-2, KRTAP4-2, KTN1, KYAT3, L1CAM, LAGE3, LAMA1, LAMA2, LAMA5, LAMB1, LAMB4, LAMC2, LAMP1, LAMP2, LAMTOR1, LAMTOR2, LAMTOR3, LAMTOR5, LANCL1, LAP3, LAPTM4A, LAPTM4B, LAPTM5, LARP1,
LARP1B, LARP4, LARP6, LARP7, LARS1, LAS1L, LASP1, LAT2, LBR, LBX2, LCLAT1, LCMT1, LCN8, LDB2, LDHA, LDOC1, LEMD2, LEMD3, LENG1, LENG8, LEPROT, LETMD1, LGALS1, LGALS3, LGALS3BP,
LHFPL2, LHFPL6, LHX3, LHX8, LIF, LIG4, LILRA4, LIME1, LIMS1, LIMS2, LIMS4, LIN28B, LIN54, LIN7B, LIN7C, LIPA, LIPE, LIPI, LIPJ, LIPM, LITAF, LLGL2, LMAN1L, LMAN2, LMAN2L,
LMBR1L, LMBRD1, LMNA, LMNTD1, LMO2, LMO4, LMOD1, LMOD3, LMTK1, LMTK3, LOC101060037, LONP1, LONP2, LONRF1, LPAR1, LPGAT1, LPIN1, LPIN2, LRBA, LRCH4, LRIF1, LRIG1, LRP1, LRP10, LRP11,
LRP12, LRP2BP, LRP8, LRPAP1, LRPPRC, LRR1, LRRC2, LRRC39, LRRC40, LRRC47, LRRC49, LRRC4C, LRRC58, LRRC59, LRRC61, LRRC7, LRRC8A, LRRC8D, LRRCC1, LRRFIP1, LRRFIP2, LRRIQ1, LRRIQ3, LRRK2, LRRN2,
LRRTM2, LRSAM1, LRTM1, LRTOMT, LSAMP, LSG1, LSM1, LSM12, LSM2, LSM3, LSM4, LSM5, LSM6, LSM7, LSMEM2, LSS, LTA4H, LTAP1, LTBR, LTN1, LUC7L2, LUC7L3, LUM, LUZP1, LYL1,
LYPLA1, LYRM1, LYRM4, LYSET, LYSMD1, LYSMD2, LYSMD4, LYST, LZIC, LZTFL1, LZTR1, LZTS3, M6PR, MAB21L4, MACF1, MACROD1, MACROH2A1, MACROH2A2, MADD, MAEA, MAFF, MAGED1, MAGED2, MAGEF1, MAGEH1,
MAGI2, MAGI3, MAGOH, MAIP1, MAK, MAL, MALT1, MAN1A2, MAN1C1, MAN2A1, MAN2A2, MAN2B2, MANF, MAOB, MAP10, MAP1A, MAP1B, MAP1LC3B, MAP1LC3B2, MAP1S, MAP2, MAP2K1, MAP2K2, MAP2K3, MAP2K4,
MAP2K5, MAP3K12, MAP3K4, MAP3K5, MAP3K7, MAP3K8, MAP3K9, MAP4, MAP4K4, MAP7, MAP7D1, MAP9, MAPK1IP1L, MAPK6, MAPK8IP1, MAPK8IP2, MAPK8IP3, MAPKAPK2, MAPKAPK3, MAPKBP1, MAPRE1, MAPRE2, MAPRE3, MAPT, MARCHF4,
MARCHF6, MARCHF8, MARCKS, MARF1, MARK1, MARK3, MARK4, MARS1, MARVELD3, MAST2, MAT2A, MAT2B, MATCAP2, MATN2, MATR3, MAX, MBD1, MBD3, MBD4, MBIP, MBNL2, MBOAT7, MBP, MBTPS1, MCAM,
MCC, MCCC1, MCCD1, MCF2, MCF2L, MCFD2, MCL1, MCM3, MCM7, MCTP1, MCTS1, MCUR1, MDH1, MDH2, ME1, ME2, ME3, MEA1, MEAF6, MECP2, MED10, MED13, MED13L, MED15, MED16,
MED17, MED19, MED23, MED24, MED28, MED29, MED4, MED7, MEF2C, MEF2D, MEGF10, MEGF9, MEPCE, MEST, METAP1, METAP2, METTL14, METTL15, METTL21A, METTL26, METTL3, METTL5, METTL9, MEX3C, MFAP1,
MFF, MFGE8, MFN1, MFN2, MFRP, MFSD1, MFSD2A, MGAT1, MGLL, MGP, MGRN1, MGST1, MGST2, MGST3, MIA3, MIB1, MICAL2, MICOS13, MICU1, MICU2, MID1IP1, MIDN, MIEN1, MIF, MIIP,
MIMS2, MINDY2, MINDY3, MIPOL1, MIR9-1HG, MIS18BP1, MISO1, MISP, MITF, MKNK1, MKNK2, MKRN1, MKRN2, MLEC, MLF1, MLF2, MLH1, MLST8, MLX, MLXIP, MLXIPL, MMADHC, MMD, MMGT1, MMP1,
MMP19, MMP2, MMP24, MMP25, MMS19, MMUT, MN1, MND1, MNMIP1, MNT, MOAP1, MOB1A, MOB3B, MOB4, MOBP, MOCS2, MOGAT3, MON1A, MON1B, MON2, MORC2, MORF4L1, MORF4L2, MOSPD3, MPC1,
MPC2, MPDZ, MPG, MPHOSPH10, MPHOSPH6, MPHOSPH8, MPI, MPP1, MPP2, MPP3, MPPED1, MPV17, MPV17L2, MRC2, MREG, MRFAP1, MRFAP1L1, MRGBP, MRM2, MROH2B, MROH7, MRPL11, MRPL12, MRPL13, MRPL14,
MRPL15, MRPL17, MRPL18, MRPL19, MRPL2, MRPL20, MRPL22, MRPL23, MRPL24, MRPL28, MRPL3, MRPL33, MRPL40, MRPL41, MRPL45, MRPL47, MRPL48, MRPL50, MRPL52, MRPL53, MRPL57, MRPL58, MRPL9, MRPS10, MRPS11
